fasn
Homo sapiens, Harmonizome dataset GeneRIF Biological Term Annotations

fatty acid synthase. The enzyme encoded by this gene is a multifunctional protein. Its main function is to catalyze the synthesis of palmitate from acetyl-CoA and malonyl-CoA, in the presence of NADPH, into long-chain saturated fatty acids. In some cancer cell lines, this protein has been found to be fused with estrogen receptor-alpha (ER-alpha), in which the N-terminus of FAS is fused in-frame with the C-terminus of ER-alpha. [provided by RefSeq, Jul 2008] (NCBI Entrez Gene Database, 2194)

Set type: biological term
Association: gene-biological term associations from literature-supported statements describing functions of genes
Measurement: association by literature curation

Genes (22):
SLC6A4, ERBB2, CAV1, MET, USP2, MIR342, NACC1, SREBF1, AKT1, TP63, ACLY, FASN, PIK3CA, KLF5, RSF1, CXCR4, RAB18, MTOR, WNT1, ACACA, CXCL12, MIR185
